Organism: Mus musculus
Source: Enrichr library KOMP2 Mouse Phenotypes 2022
Set type: genes associated with a phenotype
Resource: https://www.mousephenotype.org/

Genes (57):
- Adamts1 (ADAM metallopeptidase with thrombospondin type 1 motif 1)
- Aebp1 (AE binding protein 1)
- Ambra1 (autophagy/beclin 1 regulator 1)
- Asphd1 (aspartate beta-hydroxylase domain containing 1)
- Barx2 (BarH-like homeobox 2)
- Cant1 (calcium activated nucleotidase 1)
- Capza1 (capping actin protein of muscle Z-line subunit alpha 1)
- Cgn (cingulin)
- Col11a1 (collagen, type XI, alpha 1)
- Cpap (centrosome assembly and centriole elongation protein)
- Dis3l2 (DIS3 like 3'-5' exoribonuclease 2)
- Dnase1l2 (deoxyribonuclease 1-like 2)
- Dpf2 (double PHD fingers 2)
- Entpd6 (ectonucleoside triphosphate diphosphohydrolase 6)
- Fbn2 (fibrillin 2)
- Fbrsl1 (fibrosin-like 1)
- Fbxo22 (F-box protein 22)
- Fgf3 (fibroblast growth factor 3)
- Fgfr1op2 (FGFR1 oncogene partner 2)
- Fuz (fuzzy planar cell polarity protein)
- Gdf11 (growth differentiation factor 11)
- Gramd1b (GRAM domain containing 1B)
- Hbs1l (Hbs1-like (S. cerevisiae))
- Ino80c (INO80 complex subunit C)
- Lrig1 (leucine-rich repeats and immunoglobulin-like domains 1)
- Lum (lumican)
- Mis18bp1 (MIS18 binding protein 1)
- Mmp11 (matrix metallopeptidase 11)
- Mta1 (metastasis associated 1)
- Myo10 (myosin X)
- Mysm1 (myb-like, SWIRM and MPN domains 1)
- Ndel1 (nudE neurodevelopment protein 1 like 1)
- Nemf (nuclear export mediator factor)
- Npr2 (natriuretic peptide receptor 2)
- Pcgf3 (polycomb group ring finger 3)
- Pcsk5 (proprotein convertase subtilisin/kexin type 5)
- Pex3 (peroxisomal biogenesis factor 3)
- Pfdn1 (prefoldin 1)
- Pfdn5 (prefoldin 5)
- Phex (phosphate regulating endopeptidase homolog, X-linked)
- Psen1 (presenilin 1)
- Pstpip2 (proline-serine-threonine phosphatase-interacting protein 2)
- Rbm45 (RNA binding motif protein 45)
- Rexo1 (REX1, RNA exonuclease 1)
- Ror2 (receptor tyrosine kinase-like orphan receptor 2)
- Sec24b (SEC24 homolog B, COPII coat complex component)
- Shroom3 (shroom family member 3)
- Sik3 (SIK family kinase 3)
- Slc25a1 (solute carrier family 25 (mitochondrial carrier, citrate transporter), member 1)
- Slc26a2 (solute carrier family 26 (sulfate transporter), member 2)
- Slc35d1 (solute carrier family 35 (UDP-glucuronic acid/UDP-N-acetylgalactosamine dual transporter), member D1)
- Slmap (sarcolemma associated protein)
- Snx3 (sorting nexin 3)
- Svep1 (sushi, von Willebrand factor type A, EGF and pentraxin domain containing 1)
- Tmem132a (transmembrane protein 132A)
- Trip13 (thyroid hormone receptor interactor 13)
- Zdhhc20 (zinc finger, DHHC domain containing 20)

Set: Abnormal Tail Morphology (MP:0002111)
